lichen disease
Danio rerio, Alliance of Genome Resources disease annotations

Conditions in which there is histological damage to the lower epidermis along with a grouped chronic inflammatory infiltrate in the papillary dermis disturbing the interface between the epidermis and dermis. LICHEN PLANUS is the prototype of all lichenoid eruptions. (From Rook et al., Textbook of Dermatology, 4th ed, p398)

Identifier: DOID:8574
Synonyms: Licheniform Eruption; licheniform eruptions; Lichenoid Eruption; lichenoid eruptions
Parent terms: is a Papulosquamous Skin Diseases
Child terms with annotated genes: lichen planus (4)
Evidence codes: IEA electronic annotation

Associated genes (3):
- elnb (elastin b): marker via orthology, IEA based on ELN (Hsa)
- il1fma (interleukin-1 family member A): implicated via orthology, IEA based on IL1RN (Hsa)
- elna (elastin a): marker via orthology, IEA based on ELN (Hsa)

Further genes annotated to more specific terms (4):
- cd40lg (CD40 ligand)
- ripk1l (receptor (TNFRSF)-interacting serine-threonine kinase 1, like)
- cd40 (CD40 molecule, TNF receptor superfamily member 5)
- cat (catalase)
